TSC22D4 (Homo sapiens): relations recorded in MSigDB transcription factor motif sets

TSC22D4 has its expression controlled by ETS1; ETS2; HNF1A; MAX; MYC; MYOD1; OR5I1; REPIN1; STAT3; STAT6; TCF12; TFCP2; ZIC1; ZIC2.